Organism: Mus musculus
Source: miEAA, GO Annotations indirect mature

microRNAs (4):
- mmu-miR-448-5p
- mmu-miR-3968
- mmu-miR-694
- mmu-miR-188-5p

microRNA set: retinal dehydrogenase activity (GO:0001758)
